Relations of Homo sapiens ADRM1 in curated interaction databases, through Pathway Commons

ADRM1 interacts with ACACA (BioGRID) [PMID 35831314]; AHCY (IntAct/BioGRID) [PMID 28877994, 35831314]; AHCYL1 (BioGRID) [PMID 35831314]; AIFM1 (BioGRID) [PMID 35831314]; APP (BioGRID) [PMID 21832049]; ATG16L1 (BioGRID) [PMID 30196744]; ATG3 (BioGRID) [PMID 35831314]; ATP5MK (IntAct) [PMID 16990800]; ATP6V0D2 (BioGRID) [PMID 19818731]; BAG1 (IntAct/BioGRID) [PMID 26186194, 28514442]; BAP1 (BioGRID) [PMID 35446349]; BIRC2 (BioGRID) [PMID 18939944]; BRCA1 (BioGRID) [PMID 26831064]; BRD4 (BioGRID) [PMID 32416067, 35987950]; BUB3 (IntAct) [PMID 16990800]; BZW1 (BioGRID) [PMID 35831314]; CAD (BioGRID) [PMID 35831314]; CARM1 (BioGRID) [PMID 35831314]; CCAR2 (BioGRID) [PMID 35831314]; CCDC43 (BioGRID) [PMID 32278016]; CCDC6 (BioGRID) [PMID 35831314]; CCDC74A (BioGRID) [PMID 33961781]; CCDC74B (IntAct/BioGRID) [PMID 26186194, 28514442, 33961781]; CCDC92 (IntAct/BioGRID) [PMID 26186194, 28514442, 33961781]; CCNF (BioGRID) [PMID 33729478, 36114006].
ADRM1 interacts with CDC42 (BioGRID) [PMID 31478661]; CFTR (IntAct/BioGRID) [PMID 26618866, 36012204]; CHM (BioGRID) [PMID 35831314]; CLTC (BioGRID) [PMID 35831314]; COLGALT1 (BioGRID) [PMID 35831314]; CSDE1 (BioGRID) [PMID 35831314]; CTTN (IntAct) [PMID 28877994]; DCLRE1B (HPRD) [PMID 16990800]; DDB1 (BioGRID) [PMID 35831314]; DDI1 (BioGRID/HPRD) [PMID 18497817, 27114451]; DDI2 (BioGRID) [PMID 27114451]; DHRS9 (HPRD) [PMID 16990800]; DHX15 (BioGRID) [PMID 35831314]; DLD (IntAct/BioGRID) [PMID 29128334]; DNAJA1 (BioGRID) [PMID 35831314]; DUSP4 (IntAct/BioGRID) [PMID 31980649]; DYNC1H1 (BioGRID) [PMID 35831314]; DYNC1I2 (BioGRID) [PMID 35831314]; DYNC1LI1 (BioGRID) [PMID 35831314]; ECPAS (IntAct/BioGRID) [PMID 24811749, 27114451, 35271311]; EEF1A1 (BioGRID) [PMID 27114451]; EGFR (IntAct/BioGRID) [PMID 20029029, 31980649]; EGLN3 (BioGRID) [PMID 26972000]; EIF4G1 (BioGRID) [PMID 35831314]; ELOB (BioGRID) [PMID 35831314].
ADRM1 interacts with ELOC (HPRD) [PMID 16990800]; EP300 (BioGRID) [PMID 33742100]; ESR2 (BioGRID) [PMID 29509190]; FASN (BioGRID) [PMID 35831314]; FBXO43 (BioGRID) [PMID 34645483]; FKBP8 (BioGRID) [PMID 17573772]; FLII (BioGRID) [PMID 35831314]; FST (HPRD) [PMID 12242034]; FZR1 (BioGRID) [PMID 33306668]; GANAB (BioGRID) [PMID 35831314]; GAPVD1 (BioGRID) [PMID 35831314]; GEMIN5 (BioGRID) [PMID 35831314]; GH1 (IntAct) [PMID 17353931]; GOLGA3 (BioGRID) [PMID 35831314]; GOLGA4 (BioGRID) [PMID 35831314]; GRIPAP1 (BioGRID) [PMID 35831314]; GSPT1 (BioGRID) [PMID 35831314]; HDAC1 (BioGRID) [PMID 35831314]; HNRNPF (BioGRID) [PMID 35831314]; HSP90AA1 (BioGRID) [PMID 27114451]; HSP90AB1 (BioGRID) [PMID 27114451]; HSPA1A (BioGRID) [PMID 27114451, 32687490, 35831314]; HSPA1B (BioGRID) [PMID 27114451, 32687490, 35831314]; HSPA2 (BioGRID) [PMID 27114451]; HSPA5 (BioGRID) [PMID 35831314].
ADRM1 interacts with HSPA7 (BioGRID) [PMID 27114451, 32687490, 35831314]; HSPA8 (BioGRID) [PMID 27114451]; HSPA9 (BioGRID) [PMID 35831314]; HSPH1 (BioGRID) [PMID 35831314]; HUWE1 (BioGRID) [PMID 25147182]; IMPDH2 (BioGRID) [PMID 35831314]; INO80E (IntAct) [PMID 18922472]; INS (BioGRID) [PMID 32457219]; INSIG2 (BioGRID) [PMID 19815544]; INSL3 (BioGRID) [PMID 33961781]; IPO5 (BioGRID) [PMID 35831314]; IQGAP1 (BioGRID) [PMID 35831314]; ISG15 (BioGRID) [PMID 34599178]; JUN (IntAct) [PMID 25609649]; KIF5B (BioGRID) [PMID 35831314]; KLC1 (BioGRID) [PMID 35831314]; KLF16 (IntAct/BioGRID) [PMID 35140242]; KLF8 (IntAct/BioGRID) [PMID 35140242]; KTN1 (BioGRID) [PMID 34689164]; LARP1 (BioGRID) [PMID 35831314]; LATS1 (BioGRID) [PMID 35941108]; LMBR1L (BioGRID) [PMID 31073040]; LRBA (BioGRID) [PMID 35831314]; LRPPRC (BioGRID) [PMID 35831314]; LRRK2 (IntAct/BioGRID) [PMID 24947832, 31046837].
ADRM1 interacts with LUC7L2 (BioGRID) [PMID 35831314]; MAP4 (BioGRID) [PMID 35831314]; MAPK6 (IntAct/BioGRID) [PMID 26972000]; MAPT (IntAct) [PMID 35063084]; MCMBP (BioGRID) [PMID 35831314]; MSH6 (HPRD) [PMID 16990800]; MTA2 (BioGRID) [PMID 35831314]; MX1 (BioGRID) [PMID 25447205]; MYH10 (BioGRID) [PMID 35831314]; MYH9 (BioGRID) [PMID 35831314]; MYL12A (BioGRID) [PMID 35831314]; NAP1L1 (HPRD) [PMID 16990800]; NAPA (IntAct/BioGRID) [PMID 28877994, 35831314]; NAPG (IntAct) [PMID 28877994]; NCAPD3 (IntAct) [PMID 29028794]; NCAPG (BioGRID) [PMID 35831314]; NCAPH (BioGRID) [PMID 35831314]; NCBP1 (BioGRID) [PMID 35831314]; NEDD4L (BioGRID) [PMID 35831314]; NFKB1 (BioGRID) [PMID 35831314]; NFRKB (IntAct) [PMID 18922472]; NOS2 (IntAct/DIP) [PMID 20634424]; NRBP1 (BioGRID) [PMID 35831314]; OBSL1 (BioGRID) [PMID 31343991]; PAAF1 (BioGRID) [PMID 26186194, 27114451, 33961781, 35831314].
ADRM1 interacts with PABPC1 (BioGRID) [PMID 35831314]; PARD6B (BioGRID) [PMID 35831314]; PBK (BioGRID) [PMID 35831314]; PDLIM5 (BioGRID) [PMID 35831314]; PELO (HPRD) [PMID 16990800]; PHGDH (IntAct) [PMID 28877994]; PHKA2 (BioGRID) [PMID 27114451]; PHKG2 (BioGRID) [PMID 36736316]; PINK1 (BioGRID) [PMID 31300519]; PIPSL (IntAct/BioGRID) [PMID 26186194, 27114451, 28514442, 33961781]; PLEKHA4 (BioGRID) [PMID 31091453]; PLEKHA7 (IntAct) [PMID 28877994]; PLS3 (BioGRID) [PMID 35831314]; POTEF (BioGRID) [PMID 33961781]; PPP1CB (BioGRID) [PMID 35831314]; PPP1R2P4 (BioGRID) [PMID 22863883]; PPP2CA (BioGRID) [PMID 35831314]; PPP2CB (BioGRID) [PMID 35831314]; PPP2R1A (BioGRID) [PMID 35831314]; PPP2R2A (BioGRID) [PMID 35831314]; PPP6R3 (BioGRID) [PMID 35831314]; PRDX1 (IntAct) [PMID 16990800]; PREP (BioGRID) [PMID 35831314]; PRKAR1A (IntAct/BioGRID) [PMID 31980649]; PRKAR2A (BioGRID) [PMID 35831314].
ADRM1 interacts with PRKCI (BioGRID) [PMID 35831314]; PRKN (BioGRID) [PMID 23503661, 25666615, 35256949, 35987950]; PRMT1 (BioGRID) [PMID 34619150]; PRMT3 (BioGRID) [PMID 35831314]; PRMT5 (BioGRID) [PMID 35831314]; PRPF4 (BioGRID) [PMID 35831314]; PSMA1 (BioGRID) [PMID 24429290, 26344197, 27114451, 34689164, 35831314]; PSMA2 (BioGRID/HPRD) [PMID 16990800, 19193609, 26344197, 27114451, 35831314]; PSMA3 (BioGRID/HPRD) [PMID 16990800, 26344197, 27114451, 35831314]; PSMA4 (BioGRID) [PMID 26344197, 27114451, 35831314]; PSMA5 (BioGRID/HPRD) [PMID 16990800, 26344197, 27114451, 35831314]; PSMA6 (IntAct/BioGRID/HPRD) [PMID 16990800, 19781552, 27114451, 35831314]; PSMA7 (BioGRID/HPRD) [PMID 16990800, 26344197, 27114451, 35831314]; PSMB1 (BioGRID/HPRD) [PMID 16990800, 26344197, 27114451, 35831314]; PSMB2 (BioGRID) [PMID 26344197, 27114451, 35831314]; PSMB3 (BioGRID) [PMID 26344197, 27114451, 35831314]; PSMB4 (BioGRID) [PMID 26344197, 27114451, 35831314]; PSMB5 (BioGRID) [PMID 26344197, 27114451, 32857986, 35831314]; PSMB6 (BioGRID) [PMID 26344197, 27114451, 35831314]; PSMB7 (BioGRID/HPRD) [PMID 16990800, 26344197, 27114451, 35831314]; PSMB8 (BioGRID) [PMID 26344197, 35831314]; PSMC1 (IntAct/BioGRID/HPRD) [PMID 16990800, 22863883, 24811749, 26186194, 26344197, 26496610 and 4 more]; PSMC2 (IntAct/BioGRID/HPRD) [PMID 16990800, 22863883, 24811749, 26186194, 26344197, 27114451 and 3 more]; PSMC3 (IntAct/BioGRID/HPRD) [PMID 16990800, 22863883, 24811749, 26186194, 26344197, 27114451 and 3 more]; PSMC4 (IntAct/BioGRID/HPRD) [PMID 16990800, 22863883, 24811749, 25036637, 26186194, 26344197 and 8 more].
ADRM1 interacts with PSMC5 (IntAct/BioGRID/HPRD) [PMID 16990800, 18922472, 22863883, 24811749, 26186194, 26344197 and 4 more]; PSMC6 (IntAct/BioGRID/HPRD) [PMID 16990800, 22863883, 24811749, 26186194, 26344197, 27114451 and 3 more]; PSMD1 (IntAct/BioGRID) [PMID 16990800, 19781552, 22863883, 26186194, 26344197, 26466095 and 9 more]; PSMD10 (IntAct/BioGRID) [PMID 26186194, 27114451, 28514442, 33961781, 35831314]; PSMD11 (IntAct/BioGRID/HPRD) [PMID 16990800, 22863883, 24811749, 26186194, 26344197, 27114451 and 3 more]; PSMD12 (IntAct/BioGRID/HPRD) [PMID 16990800, 24811749, 26186194, 26344197, 27114451, 28514442 and 2 more]; PSMD13 (IntAct/BioGRID/HPRD) [PMID 16990800, 22863883, 24811749, 26186194, 26344197, 27114451 and 3 more]; PSMD14 (IntAct/BioGRID/HPRD) [PMID 17139257, 17323924, 22863883, 24743594, 24811749, 26186194 and 10 more]; PSMD2 (IntAct/BioGRID/HPRD) [PMID 16990800, 22863883, 26186194, 26344197, 27114451, 28514442 and 2 more]; PSMD3 (IntAct/BioGRID) [PMID 22863883, 24811749, 26186194, 26344197, 27114451, 28514442 and 2 more]; PSMD4 (IntAct/BioGRID/HPRD) [PMID 16815440, 16990800, 17139257, 24121268, 24429290, 24811749 and 5 more]; PSMD5 (IntAct/BioGRID) [PMID 19490896, 28514442, 33961781]; PSMD6 (IntAct/BioGRID/HPRD) [PMID 16990800, 24811749, 26186194, 26344197, 27114451, 28514442 and 2 more]; PSMD7 (IntAct/BioGRID) [PMID 19615732, 22863883, 24811749, 26186194, 27114451, 28514442 and 2 more]; PSMD8 (IntAct/BioGRID) [PMID 22863883, 24811749, 26186194, 27114451, 28514442, 33961781 and 1 more]; PSMD9 (BioGRID) [PMID 27114451]; PSME1 (BioGRID) [PMID 24429290, 27114451, 35831314]; PSME3 (IntAct/BioGRID) [PMID 24811749, 27114451]; PSME4 (BioGRID) [PMID 27114451]; PTPN2 (BioGRID) [PMID 28675297]; RAB1A (BioGRID) [PMID 35831314]; RAD23A (IntAct/DIP/BioGRID/HPRD) [PMID 16990800, 18497817, 19013454]; RAD23B (IntAct/BioGRID/HPRD) [PMID 16990800, 18497817, 20059542, 27114451]; RBBP4 (BioGRID) [PMID 35831314]; RBBP7 (BioGRID) [PMID 35831314].
ADRM1 interacts with RBM25 (BioGRID) [PMID 35831314]; RCL1 (HPRD) [PMID 16990800]; RECQL4 (BioGRID) [PMID 29229926]; RIGI (BioGRID) [PMID 32513696]; RNF31 (BioGRID) [PMID 27545878]; RNH1 (BioGRID) [PMID 35831314]; RO60 (BioGRID) [PMID 35831314]; RPA4 (BioGRID) [PMID 33961781]; RPAP3 (BioGRID) [PMID 35831314]; RPN1 (IntAct/HPRD) [PMID 16990800, 24811749, 28877994]; RPN2 (IntAct/BioGRID/HPRD) [PMID 16990800, 24811749, 36168628]; RPRD1B (IntAct) [PMID 28877994]; RPS10 (BioGRID) [PMID 35831314]; RPS20 (BioGRID) [PMID 35831314]; RPS21 (BioGRID) [PMID 22863883]; RPS27A (DIP/BioGRID) [PMID 18497817, 18497827, 28292943]; RPS8 (BioGRID) [PMID 22863883]; RPSA (IntAct) [PMID 28877994]; RRBP1 (IntAct) [PMID 28877994]; RSPRY1 (IntAct) [PMID 28877994]; RUVBL1 (BioGRID) [PMID 35831314]; RUVBL2 (BioGRID) [PMID 35831314]; S100A2 (BioGRID) [PMID 35831314]; SAFB (IntAct) [PMID 28877994]; SDC4 (IntAct) [PMID 28877994].
ADRM1 interacts with SEC13 (IntAct) [PMID 28877994]; SEC23A (IntAct) [PMID 28877994]; SEC23B (IntAct) [PMID 28877994]; SEC24C (IntAct) [PMID 28877994]; SEH1L (IntAct) [PMID 28877994]; SEM1 (IntAct/BioGRID) [PMID 24811749, 28396413]; SEMA7A (IntAct) [PMID 28877994]; SEPHS1 (IntAct) [PMID 28877994]; SEPTIN2 (IntAct) [PMID 28877994]; SEPTIN4 (BioGRID) [PMID 28292943]; SEPTIN7 (IntAct) [PMID 28877994]; SERF2 (HPRD) [PMID 16501559, 16906146, 16990800]; SERPINH1 (IntAct) [PMID 28877994]; SET (IntAct) [PMID 28877994]; SETD1A (IntAct) [PMID 28877994]; SF1 (IntAct) [PMID 28877994]; SFPQ (IntAct) [PMID 28877994]; SGF29 (IntAct) [PMID 28877994]; SGTA (IntAct/BioGRID) [PMID 27827410, 28877994]; SH3GL1 (IntAct) [PMID 28877994]; SH3KBP1 (IntAct) [PMID 28877994]; SHKBP1 (IntAct) [PMID 28877994]; SIPA1L3 (IntAct) [PMID 28877994]; SLBP (IntAct) [PMID 28877994]; SLK (BioGRID) [PMID 35831314].
ADRM1 interacts with SMC2 (BioGRID) [PMID 35831314]; SMC4 (BioGRID) [PMID 35831314]; SMN1 (IntAct) [PMID 28877994]; SMN2 (IntAct) [PMID 28877994]; SMS (BioGRID) [PMID 35831314]; SMTN (IntAct) [PMID 28877994]; SMURF1 (BioGRID) [PMID 20804422]; SNRNP200 (IntAct) [PMID 24811749]; SNRNP70 (IntAct) [PMID 28877994]; SNRPD2 (BioGRID) [PMID 35831314]; SNW1 (IntAct) [PMID 28877994]; SNX9 (IntAct) [PMID 28877994]; SOD1 (IntAct/BioGRID) [PMID 29128334]; SON (BioGRID) [PMID 35831314]; SORBS1 (IntAct) [PMID 28877994]; SORBS2 (IntAct) [PMID 28877994]; SPAG9 (BioGRID) [PMID 35831314]; SPINT1 (IntAct) [PMID 28877994]; SPTAN1 (IntAct) [PMID 28877994]; SPTBN1 (IntAct) [PMID 28877994]; SQSTM1 (IntAct/BioGRID) [PMID 28877994, 33545068]; SRC (IntAct) [PMID 28877994]; SRRM2 (IntAct) [PMID 28877994]; SRRT (IntAct) [PMID 28877994]; SRSF11 (BioGRID) [PMID 35831314].
ADRM1 interacts with SRSF3 (BioGRID) [PMID 35831314]; SSR1 (IntAct) [PMID 28877994]; STOML2 (IntAct) [PMID 28877994]; STON2 (IntAct) [PMID 28877994]; STRAP (BioGRID) [PMID 35831314]; STUB1 (BioGRID) [PMID 32723828]; TAGLN (IntAct) [PMID 32774160]; TGM2 (BioGRID) [PMID 35831314]; TIMM13 (IntAct) [PMID 16990800]; TIMM8A (IntAct) [PMID 16990800]; TIPARP (BioGRID) [PMID 35439318]; TMEM31 (BioGRID) [PMID 33961781]; TNIP2 (BioGRID) [PMID 27609421]; TRAIP (HPRD) [PMID 16501559, 16906146]; TRIM25 (BioGRID) [PMID 29117863]; TRIM28 (BioGRID) [PMID 35831314]; TRIM67 (BioGRID) [PMID 36215168]; TSNAX (BioGRID) [PMID 35831314]; TXNL1 (BioGRID) [PMID 22863883, 27114451]; U2AF2 (BioGRID) [PMID 35831314]; UBA52 (DIP/BioGRID) [PMID 18497817, 18497827, 28292943]; UBB (DIP/BioGRID) [PMID 18497817, 18497827, 28292943, 28442575]; UBC (IntAct/DIP/BioGRID) [PMID 18497817, 18497827, 20059542, 23153250, 25702870, 27396824 and 6 more]; UBE2M (BioGRID) [PMID 28581483]; UBE2N (IntAct/BioGRID) [PMID 27173435].
ADRM1 interacts with UBE3A (BioGRID) [PMID 24743594]; UBE3C (BioGRID) [PMID 27114451]; UBLCP1 (BioGRID) [PMID 27114451]; UBQLN1 (IntAct/BioGRID/HPRD) [PMID 16713569, 20059542, 27114451]; UBQLN2 (IntAct/DIP/BioGRID/HPRD) [PMID 18497817, 20059542, 24811749, 27114451, 27396824, 33277362]; UBR7 (BioGRID) [PMID 35831314]; UCHL5 (IntAct/BioGRID) [PMID 16906146, 16990800, 17139257, 18922472, 19490896, 19615732 and 21 more]; USP14 (IntAct/BioGRID) [PMID 19615732, 27114451, 29581427, 30425250, 31901637]; USP15 (BioGRID) [PMID 28276505]; VCP (BioGRID) [PMID 27114451, 35831314]; VIM (BioGRID) [PMID 35831314]; VTA1 (BioGRID) [PMID 35831314]; WDHD1 (BioGRID) [PMID 35831314]; WDR5 (BioGRID) [PMID 35831314]; XRCC5 (BioGRID) [PMID 35831314]; YWHAB (BioGRID) [PMID 35831314]; YWHAE (IntAct) [PMID 16990800]; YWHAQ (BioGRID) [PMID 35831314]; ZRANB1 (BioGRID) [PMID 35944360].
ADRM1 is in a complex with PSMA1 (IntAct) [PMID 14681455, 19489727, 29636472]; PSMA2 (IntAct) [PMID 14681455, 19489727, 29636472]; PSMA3 (IntAct) [PMID 14681455, 19489727, 29636472]; PSMA4 (IntAct) [PMID 14681455, 19489727, 29636472]; PSMA5 (IntAct) [PMID 14681455, 19489727, 29636472]; PSMA6 (IntAct) [PMID 14681455, 19489727, 29636472]; PSMA7 (IntAct) [PMID 14681455, 19489727, 29636472]; PSMB1 (IntAct) [PMID 14681455, 19489727, 29636472]; PSMB2 (IntAct) [PMID 14681455, 19489727, 29636472]; PSMB3 (IntAct) [PMID 14681455, 19489727, 29636472]; PSMB4 (IntAct) [PMID 14681455, 19489727, 29636472]; PSMB5 (IntAct) [PMID 14681455, 19489727, 29636472]; PSMB6 (IntAct) [PMID 14681455, 19489727, 29636472]; PSMB7 (IntAct) [PMID 14681455, 19489727, 29636472]; PSMC1 (IntAct) [PMID 14681455, 19489727, 29636472]; PSMC2 (IntAct) [PMID 14681455, 19489727, 29636472]; PSMC3 (IntAct) [PMID 14681455, 19489727, 29636472]; PSMC4 (IntAct) [PMID 14681455, 19489727, 29636472]; PSMC5 (IntAct) [PMID 14681455, 19489727, 29636472]; PSMC6 (IntAct) [PMID 14681455, 19489727, 29636472]; PSMD1 (IntAct) [PMID 14681455, 19489727, 29636472]; PSMD11 (IntAct) [PMID 14681455, 19489727, 29636472]; PSMD12 (IntAct) [PMID 14681455, 19489727, 29636472]; PSMD13 (IntAct) [PMID 14681455, 19489727, 29636472]; PSMD14 (IntAct) [PMID 14681455, 19489727, 29636472].
ADRM1 is in a complex with PSMD2 (IntAct) [PMID 14681455, 19489727, 29636472]; PSMD3 (IntAct) [PMID 14681455, 19489727, 29636472]; PSMD4 (IntAct) [PMID 14681455, 19489727, 29636472]; PSMD6 (IntAct) [PMID 14681455, 19489727, 29636472]; PSMD7 (IntAct) [PMID 14681455, 19489727, 29636472]; PSMD8 (IntAct) [PMID 14681455, 19489727, 29636472]; SEM1 (IntAct) [PMID 14681455, 19489727, 29636472].